POMGNT2-related limb-girdle muscular dystrophy R24
Homo sapiens, GenCC gene-disease validity submissions

Identifier: MONDO:0035432

Genes (1):
- POMGNT2 (protein O-linked mannose N-acetylglucosaminyltransferase 2 (beta 1,4-)): supportive (autosomal recessive, Orphanet) PMID:30055862
